Gene set: Other disorders of male genital organs
Species: Homo sapiens
Database: Enrichr library PheWeb 2019
Set type: genes mapped to variants associated with a trait
Resource: http://pheweb.sph.umich.edu/

Genes (23):
- ATPSCKMT (ATP synthase c subunit lysine N-methyltransferase)
- POC5 (POC5 centriolar protein)
- NXPH2 (neurexophilin 2)
- MYOM1 (myomesin 1)
- CAMK1D (calcium/calmodulin dependent protein kinase ID)
- SV2C (synaptic vesicle glycoprotein 2C)
- PROK2 (prokineticin 2)
- ST6GALNAC3 (ST6 N-acetylgalactosaminide alpha-2,6-sialyltransferase 3)
- RP11-45H22.3
- LINGO1 (leucine rich repeat and Ig domain containing 1)
- KCNIP4 (potassium voltage-gated channel interacting protein 4)
- RP11-62N21.1
- BUD13 (BUD13 spliceosome associated protein)
- BCL9 (BCL9 transcription coactivator)
- CERT1 (ceramide transporter 1)
- STK10 (serine/threonine kinase 10)
- ACTL8 (actin like 8)
- WIPI2 (WD repeat domain, phosphoinositide interacting 2)
- EPM2A (EPM2A glucan phosphatase, laforin)
- TJP1 (tight junction protein 1)
- IGFBP3 (insulin like growth factor binding protein 3)
- TUBA1C (tubulin alpha 1c)
- LRP1B (LDL receptor related protein 1B)
